Gene list: actin cortical patch (GO:0030479)
Species: Caenorhabditis elegans
Database: WormEnrichr library Coexpression Predicted GO Cellular Component 2018
Set type: genes predicted for the term from their co-expression with genes already linked to it

Genes (114):
- acs-4 (long-chain-fatty-acid--CoA ligase)
- alh-8 (putative methylmalonate-semialdehyde/malonate-semialdehyde dehydrogenase)
- alx-1 (Apoptosis-linked gene 2-interacting protein X 1)
- atx-2 (Ataxin-2 homolog;Sm domain-containing protein)
- best-20 (Bestrophin homolog)
- C04F12.8 (Protein-tyrosine-phosphatase)
- C18B2.4 (GRAM domain-containing protein)
- C53H9.2 (Large subunit GTPase 1 homolog)
- cal-5 (EF-hand domain-containing protein)
- car-1 (Protein LSM14 homolog car-1)
- cdk-12 (Cyclin-dependent kinase 12)
- ceh-88 (Homeobox domain-containing protein)
- cgh-1 (ATP-dependent RNA helicase cgh-1)
- clh-1 (CBS domain-containing protein)
- cmd-1 (Calmodulin;EF-hand domain-containing protein)
- crtc-1 (CREB-regulated transcription coactivator 1 homolog)
- csnk-1 (Casein kinase I gamma)
- ctns-1 (Cystinosin homolog)
- cyld-1 (ubiquitinyl hydrolase 1)
- daf-16 (Forkhead box protein O)
- dgtr-1 (Acyltransferase)
- drap-1 (Transcription factor CBF/NF-Y/archaeal histone domain-containing protein)
- egl-9 (Hypoxia-inducible factor prolyl hydroxylase)
- ehs-1 (Eps15 (endocytosis protein) Homologous Sequence)
- ell-1 (OCEL domain-containing protein)
- emb-30 (Abnormal embryogenesis protein 30)
- F09G2.1 (Protein kinase domain-containing protein)
- fkh-9 (Forkhead transcription factor fkh-9)
- fos-1 (Transcription factor fos-1)
- gid-2 (RING-Gid-type domain-containing protein)
- gla-3 (C3H1-type domain-containing protein)
- gld-1 (Female germline-specific tumor suppressor gld-1)
- gld-2 (Poly(A) RNA polymerase gld-2;polynucleotide adenylyltransferase)
- glp-4 (Valine--tRNA ligase)
- gls-1 (Germline survival defective-1)
- gnrr-2 (G-protein coupled receptors family 1 profile domain-containing protein)
- hot-4 (Homolog of Odr-2 (Two))
- hsf-1 (Heat shock transcription factor hsf-1)
- ippk-1 (Inositol-pentakisphosphate 2-kinase)
- K05D4.9 (Serpentine receptor class r-10)
- kgb-2 (Stress-activated protein kinase JNK)
- klf-3 (Kruppel-like factor 3)
- klp-11 (Kinesin-like protein)
- lec-2 (32 kDa GBP;Galectin)
- let-23 (Receptor tyrosine-protein kinase let-23;receptor protein-tyrosine kinase)
- lin-23 (F-box domain-containing protein;F-box/WD repeat-containing protein lin-23)
- lin-41 (Protein lin-41)
- lip-1 (Dual specificity protein phosphatase lip-1)
- lpin-1 (LNS2/PITP domain-containing protein)
- lst-4 (PX domain-containing protein;Sorting nexin lst-4)
- mab-31 (Male abnormal protein mab-31)
- mmcm-1 (putative methylmalonyl-CoA mutase, mitochondrial)
- mpk-1 (Mitogen-activated protein kinase mpk-1)
- mvk-1 (GHMP kinase C-terminal domain-containing protein)
- ndx-9 (NAD(+) diphosphatase;NAD-capped RNA hydrolase ndx-9)
- nfx-1 (Transcriptional repressor NF-X1 homolog)
- nnt-1 (NAD(P) transhydrogenase, mitochondrial)
- npr-23 (G-protein coupled receptors family 1 profile domain-containing protein)
- nprl-3 (GATOR complex protein NPRL3)
- num-1 (Numb-related protein 1;PID domain-containing protein)
- osm-3 (Osmotic avoidance abnormal protein 3)
- parp-1 (Poly)
- pct-1 (Cyclin-dependent kinase 17)
- pis-1 (PAX-interacting protein 1)
- pitr-1 (Phosphate transporter)
- pkc-2 (Protein kinase C;Protein kinase C-like 2)
- plpp-1.1 (Phosphatidic acid phosphatase type 2/haloperoxidase domain-containing protein)
- plst-1 (Calponin-homology (CH) domain-containing protein)
- pqm-1 (Zinc finger transcription factor pqm-1)
- ptc-1 (Protein patched homolog 1;SSD domain-containing protein)
- ptp-4A2 (TYR_PHOSPHATASE_2 domain-containing protein)
- puf-8 (PUM-HD domain-containing protein)
- pxf-1 (Rap guanine nucleotide exchange factor;Rap guanine nucleotide exchange factor 2)
- rab-11.1 (Ras-related protein rab-11.1)
- rab-5 (small monomeric GTPase)
- rab-7 (Ras-related protein Rab-7a)
- rcan-1 (Calcipressin-like protein)
- ric-7 (CRAL-TRIO domain-containing protein;DUF1336 domain-containing protein;uncharacterized protein)
- rme-1 (Dynamin-type G domain-containing protein)
- rnp-8 (RRM domain-containing protein)
- rpl-18A (Large ribosomal subunit protein eL20)
- rpl-23A.2 (Large ribosomal subunit protein uL23B)
- rpl-7A (Large ribosomal subunit protein eL8)
- rsks-1 (Ribosomal protein S6 kinase beta)
- saeg-1 (Suppressor of activated egl-4 protein 1)
- sel-5 (Serine/threonine-protein kinase sel-5)
- sem-4 (Spalt-like protein sem-4)
- skn-1 (BZIP domain-containing protein;Protein skinhead-1)
- smp-1 (Sema domain-containing protein;Semaphorin-1A)
- sox-4 (Sex-determining region Y protein)
- spk-1 (Serine/threonine-protein kinase spk-1)
- sqst-1 (ZZ-type domain-containing protein)
- sqst-2 (ZZ-type domain-containing protein)
- svh-2 (Tyrosine-protein kinase receptor svh-2)
- T03G6.3 (Ectonucleotide pyrophosphatase/phosphodiesterase family member 6)
- T15B12.1 (Calponin-homology (CH) domain-containing protein)
- trx-1 (Thioredoxin-1)
- tsp-15 (Tetraspanin-15)
- tsp-20 (Tetraspanin)
- twk-13 (Potassium channel domain-containing protein)
- ubc-20 (UBC core domain-containing protein)
- ulp-4 (Ubiquitin-like protease 4)
- unc-15 (Paramyosin)
- unc-60 (Actin-depolymerizing factor 2)
- unc-76 (MitMem_reg domain-containing protein;UNC-76)
- unc-87 (Protein unc-87)
- unc-93 (Putative potassium channel regulatory protein unc-93)
- unc-94 (Tropomodulin)
- unc-96 (CRE-UNC-96 protein)
- vha-2 (V-type proton ATPase 16 kDa proteolipid subunit c 3)
- vhp-1 (Tyrosine-protein phosphatase vhp-1;protein-tyrosine-phosphatase)
- vps-35 (Vacuolar protein sorting-associated protein 35)
- wdr-5.3 (WD repeat-containing protein wdr-5.3)
- ZC266.1 (G-protein coupled receptors family 1 profile domain-containing protein)
